bile duct cancer
Drosophila melanogaster, Alliance of Genome Resources disease annotations

A biliary tract cancer that is located in the bile duct.

Identifier: DOID:4606
Synonyms: bile duct cancers; bile duct tumor; Ca extrahepatic bile ducts; cancer of bile duct; cancer of the bile duct; malignant neoplasm of the extrahepatic bile duct
Parent terms: is a biliary tract cancer; is a Bile Duct Neoplasms
Child terms with annotated genes: bile duct carcinoma (68)
Evidence codes: IEA electronic annotation

Associated genes (1):
- pyd (polychaetoid): marker via orthology, IEA based on TJP1 (Hsa)

Further genes annotated to more specific terms (68):
Asph, run, Lpt, Wnt4, Hml, Pp2B-14D, Pvr, Ugt49B2, CG17239, Fas2, RunxA, Cyp1, N, emb, CG8299, sn, Apc2, Ugt35C1, HDAC6, CG30016, caly, Rac2, MRP, Osbp, Ser12,
CanA-14F, Nos, AnxB10, lz, Raf, LRP1, RunxB, Med, CG7768, Apc, Octbeta3R, Muc12Ea, Sox15, Ndae1, Galphas, Rac1, Hsp83, E(z), Ras85D, D, pnr, Try29F, Cyt-c-p, CG31954, polybromo,
Pten, Tsp, Ugt302K1, osa, Atg101, Idh, Atg6, mnd, Muc11A, Ctf4, agt, JhI-21, Ogg1, FoxP, Octbeta2R, Cyt-c-d, RASSF8, CG7560
